Gene set: MP:0011143 thick lung-associated mesenchyme
Species: Mus musculus
Database: Enrichr library MGI Mammalian Phenotype 2017
Set type: genes associated with a phenotype

Genes (17):
Tgfb3 Abca3 Vangl2 Pthlh Cyld Bclaf1 Bmper Dph1 Fen1 Nfib Adam17 Ptk7 Celsr1 Fgf18 Hopx Hat1 Lamc1
